GO term: snRNA-activating protein complex
Species: Mus musculus
Database: Gene Ontology annotations
Description: A protein complex that recognizes the proximal sequence element of RNA polymerase II and III snRNA promoters.
Identifier: GO:0019185
Synonyms: SNAPc
Parent terms: is a transcription regulator complex
Aspect: cellular component
Evidence codes: IBA biological aspect of ancestor; IEA electronic annotation; ISO sequence orthology; ISS sequence or structural similarity

Genes annotated directly (5):
- Snapc1 (small nuclear RNA activating complex, polypeptide 1): part of, IBA; IEA; ISO
- Snapc2 (small nuclear RNA activating complex, polypeptide 2): part of, IEA; ISO
- Snapc3 (small nuclear RNA activating complex, polypeptide 3): part of, IBA; IEA; ISO
- Snapc4 (small nuclear RNA activating complex, polypeptide 4): part of, ISS; IBA; ISO
- Snapc5 (small nuclear RNA activating complex, polypeptide 5): part of, IEA; ISO
